RIOK3 (RIO kinase 3)
Homo sapiens, KEA3, prePPI library

Content: binding partners predicted by PrePPI

Interacting proteins (309):
ACVR2B, NEK7, CHEK1, CDC5L, SRMS, BMX, MAP3K2, SGK1, YWHAQ, SCYL2, PRKX, CDK13, CDK7, ITGB2, MRE11, MYLK4, CSNK1G2, DCLK2, TAOK1, CAB39, MAK, CCNE1, CCNG1, MAPK14, SGK3,
PLS3, GSK3B, ITGB3, GRK1, PIK3R4, NEK2, BCL2L11, TLK1, PAICS, CLTC, CDK11B, GRK7, RPS6KA4, HIPK4, MAST1, RET, STK11, UBE2V1, PRP4K, PTPN11, RUVBL2, PSKH1, MAP3K10, DMPK, MAP3K20,
STK24, ASAP1, STK25, NEK5, UBE2N, MAP2K7, SCYL1, SMC2, MAP2K6, ROCK1, MED23, PRKD1, NPR1, CANX, CHUK, DYRK1B, PAK4, PRKCA, ABI1, CSNK1A1, NUP43, MSN, OSBPL5, MAP2K2, SLK,
YWHAB, PRKCB, BUB1, SMC1A, ABL1, AKT2, CCNB1, RPS6KB1, RANBP2, YWHAG, PXK, IKBKB, CDK9, SRPK1, PPP2R1A, CASP10, CDK8, SHC1, CDK19, CDK5R1, CSNK1D, SNRK, SOCS3, MED6, CPSF6,
CIT, FUBP1, CDK1, RPS6KC1, CCNYL1, CPNE7, HNRNPK, YWHAE, YES1, PHKG2, RPS6KA3, SMC4, COQ8A, PRKCI, PRKCZ, RPS6KA6, LRRK1, IBTK, STRADB, PDPK1, PKN2, DVL3, NEK6, PRKAR2A, PIK3CA,
USP9X, CAMKV, OXSR1, SMC3, ACAP2, NDEL1, PRKACA, CTNNB1, TARS1, SEH1L, HSP90AB1, SCYL3, CCNC, RYK, MAP3K3, CUL3, PRKCH, MAPKAPK2, CAMK1D, NEK4, DAPK3, PAK2, CSNK2A1, UBA1, COPB1,
PHKG1, AKT3, MAPK1, GRK4, NFKB1, ERN2, FYN, ELAVL1, FBXO25, HIPK1, CDK10, SUMO1, RPS6KA2, CCND1, EP300, CCND2, BUB3, CDK2, TRIB3, SYK, CRK, BRAF, DAPK1, CDKL2, RPS6KA1,
GRK5, PRKAA1, MAGEA6, NEK3, BRCA1, PSMB1, DYRK1A, MAP4K5, MAPK3, MYLK3, CUL4A, EGFR, CASK, MAP2K3, SPTAN1, CREB3L3, CTR9, PDPK2P, PRKD3, UBE2I, STK38, DCLK1, MAST2, PLK3, CSNK1G3,
ABL2, MAPK8, FGFR1, MAPK4, TGFBR1, CSNK1A1L, SSR4, MAP2K1, CDC23, GRB2, TENT4A, RAD23B, UACA, ACVR1C, TOP2A, NIPBL, XRCC3, IRAK1, FBXW7, HIPK3, PDIK1L, PSKH2, PINX1, HSP90AA1, STAT1,
FBL, SARS1, NEK9, JAK2, CABLES1, TM9SF4, MAP3K5, AAK1, RAF1, PRKCE, STK4, PDS5B, CCND3, SLC25A3, GTF2B, STK3, EZR, JAK1, CCNA2, IRAK4, HSPA4, PTK2, MAPK6, VCP, EIF2AK2,
CSNK1G1, PSMC4, ILK, RACK1, MMGT1, CSNK1E, AKT1, MOV10, CUL1, CAMK2D, MAP3K8, PLK1, NCK1, EPHA10, CDC42, CCNI, UBC, LIMK1, MARK2, XPO1, PKN3, SOCS1, PRKCQ, MYO1C, APP,
ZMAT3, CAMKK1, RIOK2, GRK2, MAST4, MARK3, PIK3C2A, MAP3K7, NEK10, PTGES3, TRAF2, SUPT6H, CAMKK2, CCNL2, RIPK1, MAP3K21, LYN, SRC, PPM1A, SQSTM1, CSNK2A3, TRAF6, FEM1C, MINK1, TTN,
LATS1, DNAJA1, MKNK1, PPP1R12A, CCNT1, PAK1, MAPKAPK5, DAPP1, MUSK
